Organism: Gallus gallus
Source: Gene Ontology annotations
Aspect: molecular function
Evidence codes: IEA electronic annotation

Genes annotated directly (2):
- PRKCB (protein kinase C beta): enables, IEA
- PRKCA (protein kinase C alpha): enables, IEA

GO term: histone H3T6 kinase activity
Catalysis of the reaction: histone H3-threonine (position 6) + ATP = histone H3-phosphothreonine (position 6) + ADP. This reaction is the addition of a phosphate group to the threonine residue at position 6 of histone H3.
Identifier: GO:0035403
Synonyms: histone H3-T6 kinase activity; histone kinase activity (H3-T6 specific); histone threonine kinase activity (H3-T6 specific); histone-threonine kinase activity (H3-T6 specific)
Parent terms: is a protein serine/threonine kinase activity; is a histone H3 kinase activity
